Organism: Homo sapiens
Source: Enrichr library Rummagene signatures
Set type: gene sets mined from supplementary tables of open-access papers
Resource: https://rummagene.com/

Labelled up (83):
USP9X SH3KBP1 ZBTB34 STXBP4 TLK2 CYB5D1 SYNPO2 RER1 PHOX2B SCN3B RGMB KCNJ12 FZD4 DSEL KRT80 SMARCD1 NSUN4 PAX8 CALHM5 NCMAP MAP2K4 CALN1 RNF121 ISL2 LASP1
KCNB1 ATXN10 NGFR TYSND1 CDC42SE1 TP53INP2 GPRIN3 SMG5 ACVR2B RXRB FCHSD2 SYNGR1 ZDHHC5 SKIDA1 HIRIP3 HCFC1 WTAP VPS25 KDM1B FAM78A USF3 CA7 KLHL31 ITGA4 PLXDC1
CDK6 RAB1A YBX2 ATP9A CREG2 FCHSD1 ROM1 BIVM UBTD2 ERP44 ANO6 TNNI1 NOL6 RAB6B ZKSCAN8 SOX11 TENM4 RANBP9 COPS7B EFNB2 MAP3K1 SOX21 RIMKLA TRIM9 USP42
KCNJ18 WDR89 PTPRK ARL5B MTMR3 ODR4 ZMIZ1 PHLPP2

Gene list: PMC2896697-425939.f1.xls-UP-hsa-mir-627
Study: PMC2896697
